Set: PMC9514991-41379 2022 1090 MOESM1 ESM.docx-0-AKT1 AKT1
Species: Homo sapiens
Database: Enrichr library Rummagene kinases
Study: PMC9514991
Set type: gene sets mined from supplementary tables of open-access papers
Resource: https://rummagene.com/

Genes (41):
- ARID1B (AT-rich interaction domain 1B)
- AURKB (aurora kinase B)
- BCL6 (BCL6 transcription repressor)
- CALR (calreticulin)
- CD274 (CD274 molecule)
- CDKN2A (cyclin dependent kinase inhibitor 2A)
- CDKN2B (cyclin dependent kinase inhibitor 2B)
- CNOT3 (CCR4-NOT transcription complex subunit 3)
- CTNNB1 (catenin beta 1)
- DICER1 (dicer 1, ribonuclease III)
- EGFR (epidermal growth factor receptor)
- EPHB1 (EPH receptor B1)
- ESR2 (estrogen receptor 2)
- FANCF (FA complementation group F)
- FGF4 (fibroblast growth factor 4)
- FOXA1 (forkhead box A1)
- GATA3 (GATA binding protein 3)
- GSK3B (glycogen synthase kinase 3 beta)
- HOXB13 (homeobox B13)
- IKBKE (inhibitor of nuclear factor kappa B kinase subunit epsilon)
- JAK1 (Janus kinase 1)
- KLF4 (KLF transcription factor 4)
- MAPK1 (mitogen-activated protein kinase 1)
- MLH1 (mutL homolog 1)
- NF1 (neurofibromin 1)
- NSD1 (nuclear receptor binding SET domain protein 1)
- PALB2 (partner and localizer of BRCA2)
- PDK1 (pyruvate dehydrogenase kinase 1)
- POLE (DNA polymerase epsilon, catalytic subunit)
- PRKAR1A (protein kinase cAMP-dependent type I regulatory subunit alpha)
- PTPRD (protein tyrosine phosphatase receptor type D)
- RASA1 (RAS p21 protein activator 1)
- RNF43 (ring finger protein 43)
- RUNX1T1 (RUNX1 partner transcriptional co-repressor 1)
- SMAD2 (SMAD family member 2)
- SOS1 (SOS Ras/Rac guanine nucleotide exchange factor 1)
- SPTA1 (spectrin alpha, erythrocytic 1)
- SYNE1 (spectrin repeat containing nuclear envelope protein 1)
- TNFAIP3 (TNF alpha induced protein 3)
- TSHR (thyroid stimulating hormone receptor)
- WRN (WRN RecQ like helicase)
